# muscle cell of abdominal 8 dorsal oblique muscle 1

Organism: Drosophila melanogaster
Source: FlyBase phenotype annotations (phenotypic class, or the anatomical structure affected)

Any muscle cell (FBbt:00005074) that is part of some abdominal 8 dorsal oblique muscle 1 (FBbt:00058756).

Genes whose perturbation gives this phenotype (2):
- insc (inscuteable): insc<P49> PMID:9450926
- numb (numb): numb<1> PMID:9450926; numb<3> PMID:9450926; numb<S52F> PMID:16139215; 1 more

Identifier: FBbt:00000955
Synonyms: A8 deo1 cell; A8 DO1 cell
Parent terms: is a abdominal 8 oblique muscle cell; is a muscle cell of dorsal oblique muscle 1; part of abdominal 8 dorsal oblique muscle 1
